Organism: Rattus norvegicus
Source: miEAA, miRWalk GO mature

microRNAs (7):
- rno-miR-21-5p
- rno-miR-140-3p
- rno-miR-212-3p
- rno-miR-144-3p
- rno-miR-494-3p
- rno-miR-132-3p
- rno-miR-335

microRNA set: GO0005543 phospholipid binding
